# mitotic checkpoint complex

Organism: Candidozyma auris
Source: Gene Ontology annotations
Aspect: cellular component
Evidence codes: IEA electronic annotation

A multiprotein complex that functions as a mitotic checkpoint inhibitor of the anaphase-promoting complex/cyclosome (APC/C). In budding yeast this complex consists of Mad2p, Mad3p, Bub3p and Cdc20p, and in mammalian cells it consists of MAD2, BUBR1, BUB3, and CDC20.

Genes annotated directly (1):
- B9J08_004346: part of, IEA

Identifier: GO:0033597
Synonyms: MCC
Parent terms: is a nuclear protein-containing complex
